# Ependymal cell, Spinal cord

Organism: Mus musculus
Source: CellMarker 2.0
Tissue: Spinal cord
Condition: normal

Marker genes (1):
- Foxj1 (forkhead box J1): review (PMID 34132743)

Cell Ontology: CL:0000065
Papers: Single-cell analysis of the cellular heterogeneity and interactions in the injured mouse spinal cord. The Journal of experimental medicine 2021 (PMID 34132743)
